Relations of Homo sapiens BLOC1S3 in MSigDB transcription factor motif sets, through Pathway Commons

BLOC1S3 has its expression controlled by SPZ1.